# protein/peptide accumulation: increased (L-1,4-dithiothreitol)

Organism: Saccharomyces cerevisiae S288C
Source: Saccharomyces Genome Database phenotype annotations

Genes whose perturbation gives this phenotype (3):
- NMA111 (Nma111p): null, classical genetics, delay in the degradation of folding-defective Pho8p fused to an ER-anchoring fragment of Rtn1p after PMID:29861160
- ROQ1 (Roq1p): null, classical genetics, delay in the degradation of folding-defective Pho8p fused to an ER-anchoring fragment of Rtn1p after PMID:29861160
- UBR1 (E3 ubiquitin-protein ligase UBR1): null, classical genetics, delay in the degradation of folding-defective Pho8p fused to an ER-anchoring fragment of Rtn1p after PMID:29861160

Parent terms: is a protein/peptide accumulation: increased
